PD227357
Homo sapiens, Probes & Drugs

Targets (13):
- CNR1 (cannabinoid receptor 1): biochemical pActivity 5.57
- CYP2C19 (cytochrome P450 family 2 subfamily C member 19): biochemical pActivity 5.45
- CYP2C9 (cytochrome P450 family 2 subfamily C member 9): biochemical pActivity 5.7
- CYP2D6 (cytochrome P450 family 2 subfamily D member 6 (gene/pseudogene)): biochemical pActivity 5.45
- CYP3A4 (cytochrome P450 family 3 subfamily A member 4): biochemical pActivity 4.85
- GPR55 (G protein-coupled receptor 55): biochemical pActivity 6.09
- HTT (huntingtin): biochemical pActivity 4.55
- KMT2A (lysine methyltransferase 2A): biochemical pActivity 4.4
- LMNA (lamin A/C): biochemical pActivity 4.45
- MAPT (microtubule associated protein tau): biochemical pActivity 4.85
- MEN1 (menin 1): biochemical pActivity 4.4
- PKM (pyruvate kinase M1/2): biochemical pActivity 5.6
- RORC (RAR related orphan receptor C): biochemical pActivity 4.45
